Organism: Xenopus tropicalis
Source: Alliance of Genome Resources disease annotations
Evidence codes: IEA electronic annotation

Associated genes (1):
- abca1 (ATP binding cassette subfamily A member 1): implicated via orthology, IEA based on ABCA1 (Hsa)

Disease: primary hypoalphalipoproteinemia 1
A hypolipoproteinemia that is characterized by low levels of high-density lipoprotein in the blood and that has material basis in heterozygous mutation in the ABC1 gene on chromosome 9q31, which is also the site of mutations causing Tangier disease.
Identifier: DOID:0080957
Synonyms: familial HDL deficiency; familial HDL lipoprotein deficiency disease; familial high density lipoprotein deficiency; familial high density lipoprotein deficiency disease; HDL deficiency, type 2; low serum HDL cholesterol
Parent terms: is a Hypoalphalipoproteinemias
